L-glutamate gamma-semialdehyde dehydrogenase (NAD+) activity
Candida tropicalis MYA-3404, Gene Ontology annotations

L-glutamate 5-semialdehyde + NAD+ + H2O = L-glutamate + NADH + 2 H+.

Identifier: GO:0003842
Parent terms: is a aldehyde dehydrogenase (NAD+) activity
Aspect: molecular function
Evidence codes: IEA electronic annotation

Genes annotated directly (1):
- PUT2 (1-pyrroline-5-carboxylate dehydrogenase): enables, IEA
